Adrenal gland - Endothelial cells (cell type enriched in tissue)
Homo sapiens, Human Protein Atlas

Genes (91):
- CALCRL (calcitonin receptor like receptor)
- NAALADL1 (N-acetylated alpha-linked acidic dipeptidase like 1)
- SNRK (SNF related kinase)
- FYN (FYN proto-oncogene, Src family tyrosine kinase)
- LDB2 (LIM domain binding 2)
- RAMP3 (receptor activity modifying protein 3)
- NOVA2 (NOVA alternative splicing regulator 2)
- USHBP1 (USH1 protein network component harmonin binding protein 1)
- KANK3 (KN motif and ankyrin repeat domains 3)
- SH2D3C (SH2 domain containing 3C)
- CAVIN2 (caveolae associated protein 2)
- PLEKHG1 (pleckstrin homology and RhoGEF domain containing G1)
- EXOC3L2 (exocyst complex component 3 like 2)
- CD109 (CD109 molecule)
- CLEC14A (C-type lectin domain containing 14A)
- PRKCH (protein kinase C eta)
- DIPK2B (divergent protein kinase domain 2B)
- SASH1 (SAM and SH3 domain containing 1)
- GCNT2 (glucosaminyl (N-acetyl) transferase 2 (I blood group))
- SEMA4C (semaphorin 4C)
- MMRN2 (multimerin 2)
- KDR (kinase insert domain receptor)
- ADCY4 (adenylate cyclase 4)
- HYAL2 (hyaluronidase 2)
- NOTCH1 (notch receptor 1)
- CDH5 (cadherin 5)
- GPM6A (glycoprotein M6A)
- CEACAM1 (CEA cell adhesion molecule 1)
- TMEM88 (transmembrane protein 88)
- DOCK6 (dedicator of cytokinesis 6)
- ARHGAP31 (Rho GTPase activating protein 31)
- DYSF (dysferlin)
- TIE1 (tyrosine kinase with immunoglobulin like and EGF like domains 1)
- AFAP1L1 (actin filament associated protein 1 like 1)
- ADGRL4 (adhesion G protein-coupled receptor L4)
- RAMP2 (receptor activity modifying protein 2)
- LAYN (layilin)
- PCDH12 (protocadherin 12)
- DNASE1L3 (deoxyribonuclease 1L3)
- ADAM15 (ADAM metallopeptidase domain 15)
- TLL1 (tolloid like 1)
- ARAP3 (ArfGAP with RhoGAP domain, ankyrin repeat and PH domain 3)
- ECSCR (endothelial cell surface expressed chemotaxis and apoptosis regulator)
- TM4SF1 (transmembrane 4 L six family member 1)
- SH3BGRL2 (SH3 domain binding glutamate rich protein like 2)
- ROBO4 (roundabout guidance receptor 4)
- TM4SF18 (transmembrane 4 L six family member 18)
- IL3RA (interleukin 3 receptor subunit alpha)
- MYCT1 (MYC target 1)
- PKN3 (protein kinase N3)
- PLVAP (plasmalemma vesicle associated protein)
- GJC1 (gap junction protein gamma 1)
- MAPK11 (mitogen-activated protein kinase 11)
- TEK (TEK receptor tyrosine kinase)
- TMEM255B (transmembrane protein 255B)
- ETS1 (ETS proto-oncogene 1, transcription factor)
- PECAM1 (platelet and endothelial cell adhesion molecule 1)
- KCTD15 (potassium channel tetramerization domain containing 15)
- GALNT15 (polypeptide N-acetylgalactosaminyltransferase 15)
- RASGRF2 (Ras protein specific guanine nucleotide releasing factor 2)
- VWA1 (von Willebrand factor A domain containing 1)
- RFLNB (refilin B)
- LMO2 (LIM domain only 2)
- PLAT (plasminogen activator, tissue type)
- TMEM44 (transmembrane protein 44)
- FGD5 (FYVE, RhoGEF and PH domain containing 5)
- ARHGEF15 (Rho guanine nucleotide exchange factor 15)
- RHOJ (ras homolog family member J)
- ICAM2 (intercellular adhesion molecule 2)
- ST6GALNAC3 (ST6 N-acetylgalactosaminide alpha-2,6-sialyltransferase 3)
- HSPA12B (heat shock protein family A (Hsp70) member 12B)
- CRIP2 (cysteine rich protein 2)
- ESAM (endothelial cell adhesion molecule)
- NRN1 (neuritin 1)
- NPR1 (natriuretic peptide receptor 1)
- GFOD1 (Gfo/Idh/MocA-like oxidoreductase domain containing 1)
- PTPRB (protein tyrosine phosphatase receptor type B)
- ARHGAP29 (Rho GTPase activating protein 29)
- PODXL (podocalyxin like)
- MALL (mal, T cell differentiation protein like)
- IL33 (interleukin 33)
- RASGRP3 (RAS guanyl releasing protein 3)
- NOS3 (nitric oxide synthase 3)
- SHANK3 (SH3 and multiple ankyrin repeat domains 3)
- SLCO2A1 (solute carrier organic anion transporter family member 2A1)
- FLI1 (Fli-1 proto-oncogene, ETS transcription factor)
- DUSP6 (dual specificity phosphatase 6)
- NOTCH4 (notch receptor 4)
- ZNF366 (zinc finger protein 366)
- ERG (ETS transcription factor ERG)
- SEMA3F (semaphorin 3F)
